# TFAP4 (transcription factor AP-4)

Organism: Homo sapiens
Source: ChEA3 tissue library, circulatory
Content: genes co-expressed with the factor in samples of this tissue

Co-expressed genes (300):
CA5A, SEC14L6, HYKK, RSKR, ADGRD2, NUGGC, UQCRHL, NCMAP, ZBTB8B, EML6, RP11-111M22.2, TOGARAM2, ANKS4B, TSPAN19, SEPTIN14, NPFFR1, AC007040.11, C12orf60, PGBD4, GIPR, CEP43, RP11-286N22.8, LRRC74B, ZNF835, RP5-1198O20.5,
TRIM72, CCR4, ZNF665, RP11-10O17.1, AP003068.18, TSLIG3C, GSTO2, GPLD1, ERBB3, KCNJ14, PLA2G4D, CDKL1, GCNT3, CYP3A5, CHDH, IZUMO1, TRAPPC2, ZNF333, MYO15A, ZNF674, SMYD4, MEIOC, DENND2C, LRRC19, AC000367.1,
FBXO48, ALG14, CDC20B, ZNF121, SFI1, CYP1A2, ZNF527, ETFBKMT, RP11-231P20.2, ZNF713, ZNF385C, ACSF3, GDAP2, SLC24A2, MOGAT3, MEFV, PXYLP1, ABHD18, ZNF268, ILDR2, NANOG, TMEM33, EXOSC6, SLC36A2, PCDHGB8P,
MCF2L2, AC010287.1, KIR3DX1, SUZ12P1, BACH2, LGI1, SPATA17, ESR2, C3orf70, CA13, GPM6B, ACVR2B, ZNF273, PTGES3L, KCNA7, TMC4, MYO18A, HSPBAP1, GPR157, METTL21A, FRRS1L, CEPT1, SH2D3A, VDAC1P8, TMEM266,
ZNF826P, PIAS2, CHST5, ST8SIA1, BCL11A, LYPD5, SRARP, ZBP1, RP11-762H8.2, CTD-2521M24.4, CFAP107, MDM4, NT5DC3, CNR2, CHST12, ZNF101, RNF157, ZNF662, ONECUT3, CHRNA7, C1orf167, EIF4E, ACTR3C, PCDHB1, AC002429.5,
LILRA2, CNDP1, XPNPEP3, NOVA1, TCEANC, SCIN, FAR2P1, IBA57, RIMS2, WDR31, PHACTR3, VWA5B1, TTYH1, ANKS1B, MTR, SDK2, RP11-307A17.2, SAG, ZNF556, PPM1K, ZNF7, ZNF891, RO60, ZNF493, CTC-281F24.3,
MACC1, OPRD1, AICDA, ZNF284, COL19A1, VENTX, KCNG4, EFCAB11, STPG1, UPB1, FAM186A, PHACTR1, CCDC158, ZSCAN5A, MARVELD3, ZNF396, RIC3, SFXN2, CFAP68, ECT2L, CROCCP3, DDX25, ZNF969P, ABHD1, RP11-484L7.1,
ZNF286B, KLRK1, ZNF114, ZNF738, CRPPA, RPSAP36, BCL2L14, DUSP19, ZNF660, TLR10, CYP4F8, RNASEH2B, ZNF540, RP11-503N18.5, RP11-687F6.4, NR6A1, PLA2G2D, SLC4A5, TMEM144, GPR83, ZBTB8A, FAM76A, RC3H1, PCDHGA8, FBXO27,
TCTN2, LUZP2, IGHVII-20-3, MTHFD2P1, PTAFR, KLHL33, ITPRIPL1, PSD4, SLC25A45, SLC24A4, AKAP5, TMEM68, TNFRSF13C, GSDMA, ETNK1, SLC35F1, ZNF99, ZNF490, BCORP1, SRGAP1, INAVA, CTC-479C5.12, RP11-58E21.1, ARHGEF26, ADRB1,
POTEI, GAN, ATP6V0A2, ZCCHC8, ZFAND4, WDR93, TTC22, AC156455.2, RASSF6, NAALADL2, MTHFD2L, ZNF382, CFAP251, KB-1980E6.2, KLHL35, RASGRP4, CAMK2B, C16orf54, PTGR3, MOBP, C10orf67, IPO5P1, RP11-358L22.2, BDH1, NUBPL,
CA6, PATJ, GPR35, RP11-15G8.1, C2orf68, NCAM1, CCNB3P1, PLEKHS1, ZNF566, SLC14A2, MMS22L, MTPAP, HNF4A, RP4-701O16.5, ZNF773, ZNF385D, MAP3K13, PDZD7, RP11-617J18.1, PER2, TTC39C, DCAF4L1, RHD, FFAR2, DCLRE1C,
AMY2B, GEMIN6, CCT6B, KLK11, LPIN3, RIC8B, FZD5, PTCHD1, SCLY, PLXDC1, DPY19L1P1, BSND, CTSW, CD37, POU2F3, RAD52, GANC, NOL9, PLD5, CEACAM22P, CA14, THRB, MCOLN3, CDH7, CTD-2192J16.17
